GO term: protein-glutamate O-methyltransferase activity
Species: Escherichia coli K-12
Database: Gene Ontology annotations
Description: Catalysis of the reaction: S-adenosyl-L-methionine + protein L-glutamate = S-adenosyl-L-homocysteine + protein L-glutamate 5-methyl ester; this reaction is the methylation of peptidyl-L-glutamate to form peptidyl-L-glutamate 5-methyl ester.
Identifier: GO:0008983
Synonyms: protein glutamate O-methylase activity; protein glutamate O-methyltransferase activity
Parent terms: is a S-adenosylmethionine-dependent methyltransferase activity; is a protein carboxyl O-methyltransferase activity
Aspect: molecular function
Evidence codes: IDA direct assay; IEA electronic annotation

Genes annotated directly (1):
- cheR (chemotaxis protein methyltransferase): enables, IDA PMID:15916610; IEA
